3-mercaptopyruvate sulfurtransferase activity
Schizosaccharomyces pombe, Gene Ontology annotations

Catalysis of the reaction: 2-oxo-3-sulfanylpropanoate + [thioredoxin]-dithiol = [thioredoxin]-disulfide + hydrogen sulfide + pyruvate + H+. Note that 2-oxo-3-sulfanylpropanoate is also known as 3-mercaptopyruvate.

Identifier: GO:0016784
Synonyms: 3-mercaptopyruvate sulphurtransferase activity; mercaptopyruvate sulfurtransferase activity
Parent terms: is a sulfurtransferase activity
Aspect: molecular function
Evidence codes: IBA biological aspect of ancestor; IEA electronic annotation

Genes annotated directly (1):
- tum1 (thiosulfate sulfurtransferase Tum1): enables, IEA; IBA
